Organism: Homo sapiens
Source: ChEA3 tissue library, all tissues
Content: genes co-expressed with the factor in samples of this tissue

Co-expressed genes (300):
ZNF804B, DLX5, MLLT11, KLHL7, DLX1, PDZRN4, TCEAL7, JAKMIP2, YWHAQ, DLX2, SOX11, RP11-17M15.2, ITFG1, KIFAP3, TCF4, NREP, HSDL1, PFN2, NRXN3, ATAT1, RP11-15K19.2, GSTA4, EFCAB5, SP9, TUBB2BP1,
STMN1, MARCHF6, HSF2, RCAN2, NOL4, TERF2IP, LYRM1, OR13E1P, SERINC1, CRMP1, RNF2, GAD1, FXYD6, ZNF300, ZNF253, FAM110B, PCDHB2, GNG2, CCNJ, CADM1, GPR6, RUFY2, CTB-50E14.5, GDAP1, ZNF569,
USP11, FEZ1, SSBP2, H3-3B, HNRNPH1P3, PSPHP1, TUBB2B, EPHA5, ZNF682, INA, CEP57, REEP1, NUDT11, GUCA1B, RP11-116B19.2, SLC16A14, SLC9A6, KBTBD6, GAD2, FBXO11, RP11-835E18.4, TUBA1A, BTBD8, DDX5, SLITRK1,
CHTOP, ST8SIA5, FNBP1L, ZNF713, ZNF285, CTD-2517O10.5, RAB8B, CEP170, RTN1, HDAC2, PXYLP1, JPT1, IP6K2, HYCC2, BTF3L4, RP11-697E2.10, FBXL2, CEP170P1, RP11-628J14.1, ZNF484, ACTL6B, MAGED4B, RP11-488L18.6, RP11-697E2.9, PCDHA9,
SOX4, ZNF177, SETBP1, LL0XNC01-240C2.1, GSKIP, SCYL3, DCX, NXPH1, MBIP, TUBB2A, PAFAH1B3, SPATA4, RP1-128O3.5, VSTM2A, ZNF286B, PJA1, ANKRD12, ASXL3, MYO15A, NOG, RNF122, SMARCE1, MAGEL2, DSEL, PDE1A,
BEX1, BLCAP, ZNF688, FOSL1P1, RTN3, TRO, MARCKSL1P2, SRGAP1, RP11-154D6.2, EIF1B, RP11-447L10.1, MAPK10, RAB2A, NOP56P2, TDRKH, PGAP1, USP9YP14, RP11-585F1.6, PAIP2, RIC3, CCP110, SLC25A48, MRFAP1L1, AC000041.8, ARL2BP,
ZNF555, NEMF, BMERB1, GABRA2, SNTG1, TMEM169, CTD-2537I9.19, AKAP7, RP11-24B13.2, SEC61A2, C18orf32, RP11-204M4.2, TCEANC, PDZD7, LHX6, BRINP2, SCN3A, MAP1LC3B2, ZNF558, SLC32A1, VAPA, CRYGS, ZNF737, RP4-673D20.3, DPYSL5,
DUS4L, ZNF260, CTA-246H3.11, MORF4L1, CRB1, MAP1B, CH17-472G23.1, H2BW2, RRAGB, MYT1L, TUBAP2, TSG101, EFR3B, LY6H, ZDHHC15, ATL1, ZFP37, PIGFP2, BRWD1, TMSB15B, RSKR, C1orf52, PCDHB1, ALG1L1P, LHX8,
FAM76B, ZCCHC18, ZNF566, JKAMP, PCMT1, NYAP2, SIAH3, AKAP5, AC007906.1, MRPS21P7, KLF7, SOX6, ZFP1, RP11-179A10.2, VBP1, TMEM35A, SNAPC3, ATCAY, CXADR, CTD-3006G17.2, SARAF, PRMT2, HPF1, ERCC6L2, RP11-111F5.2,
CALM2, BRD3OS, AC007326.1, RP11-436J20.1, MEAF6, MTSS1, RAD54L2, RUFY3, PCDHA6, ARX, AMZ2P1, ZC4H2, STMN4, FOXG1, CD200, RUNX1T1, BMP3, ZNF211, DET1, EID1, GDAP1L1, MYADML, TMPRSS11GP, FBXW7, RBBP4P1,
SLC60A2P1, DBR1, PSMC1P1, PDIK1L, WSB1, CLASP2, RP4-607J2.1, CTNNA2, PCDHB14, YWHAZP7, CTD-2521M24.4, ZNF559-ZNF177, RP11-599B13.6, PNPLA8, ARRDC3, DYNC1I2, ZNF708, SMAP1, RBM48, ENDOV, NOL4L, ICA1L, RP11-490K7.4, HEPACAM, LRRC49,
NABP1, CACFD1, SUPT7L, KLC1, RP11-262H14.11, CXADRP1, MACROH2A2, TUBB3, MAGED1, BP-21201H5.1, PIAS2, SMIM18, KMT2E, TAGLN3, AC013268.3, NAP1L3, ZNF559, CEP135, RAB3IP, LRRC69, PGBD3, FSCN1P1, PNMA1, NARF, KBTBD7

Transcription factor: DLX6 (distal-less homeobox 6)
